Gene set: GOBP_PHOTORECEPTOR_CELL_DIFFERENTIATION
Species: Homo sapiens
Database: MSigDB 2026.2.Hs, GO biological process
Description: photoreceptor cell differentiation
Exact source: GO:0046530

Members (39):
RAB37 ARL3 SAMD11 BBS4 TMEM216 FAM151B SAMD7 THY1 AHI1 NRL DZANK1 DLX2 VEGFA RDH13 PROM1 NKD1 PCARE RP1 CDHR1 SDK2 CEP290 PPP2R3A CRB2 RP1L1 TULP1
SOX9 DSCAM MYO7A STAT3 MFSD2A TOPORS CFAP418 TH RPGR RORB DLX1 OLFM3 SOX8 AGTPBP1
